# cerebral cavernous malformation 1

Organism: Homo sapiens
Source: Alliance of Genome Resources disease annotations
Evidence codes: IAGP association of genotype and phenotype; IEA electronic annotation

A cerebral cavernous malformation that has material basis in heterozygous mutation in the KRIT1 gene on chromosome 7q21.

Associated genes (2):
- PTGIS (prostaglandin I2 synthase): implicated, IAGP PMID:26795600
- KRIT1 (KRIT1 ankyrin repeat containing): implicated via orthology, IEA based on krit1 (Dre) | implicated, IAGP

Identifier: DOID:0080491
Synonyms: CCM1; cerebral cavernous malformations 1; KRIT1-RELATED CONDITION; KRIT1-RELATED DISORDERS
Parent terms: is a autosomal dominant disease; is a Familial Cerebral Cavernous Malformation
